# PMC5606034 F5

Organism: Homo sapiens
Source: Enrichr library PFOCR Pathways 2023
Set type: genes read from a pathway figure of a published paper
Resource: https://pfocr.wikipathways.org/

Genes (20):
- ASAH1 (N-acylsphingosine amidohydrolase 1)
- BPGM (bisphosphoglycerate mutase)
- CMKLR2 (chemerin chemokine-like receptor 2)
- COXFA4 (cytochrome c oxidase associated subunit FA4)
- ENPP2 (ectonucleotide pyrophosphatase/phosphodiesterase 2)
- GPR155 (G protein-coupled receptor 155)
- GPR87 (G protein-coupled receptor 87)
- HDAC1 (histone deacetylase 1)
- HDAC10 (histone deacetylase 10)
- MAN2C1 (mannosidase alpha class 2C member 1)
- MAOA (monoamine oxidase A)
- MARS2 (methionyl-tRNA synthetase 2, mitochondrial)
- MGST3 (microsomal glutathione S-transferase 3)
- PIK3C2G (phosphatidylinositol-4-phosphate 3-kinase catalytic subunit type 2 gamma)
- PLCG1 (phospholipase C gamma 1)
- POMT2 (protein O-mannosyltransferase 2)
- RFNG (RFNG O-fucosylpeptide 3-beta-N-acetylglucosaminyltransferase)
- SCP2 (sterol carrier protein 2)
- SPHK2 (sphingosine kinase 2)
- XYLT2 (xylosyltransferase 2)

Study: PMC5606034
